OR12D3 (Homo sapiens): relations recorded in curated interaction databases

OR12D3 interacts with ALDOB (BioGRID) [PMID 33961781]; GAPDHS (BioGRID) [PMID 33961781]; MARCHF5 (BioGRID) [PMID 33961781].